MP_DILATED_RESPIRATORY_CONDUCTING_TUBE
Mus musculus, MSigDB 2026.2.Mm, Mammalian Phenotype Ontology

expansion or widening of the lumen of one or more of the tubes of the respiratory system that allow passage of air from the trachea to the alveoli of the lungs

Exact source: MP:0010856

Members (17):
- Adam17 (a disintegrin and metallopeptidase domain 17)
- Atp7a (ATPase, copper transporting, alpha polypeptide)
- Egfr (epidermal growth factor receptor)
- Fut8 (fucosyltransferase 8)
- Gata4 (GATA binding protein 4)
- Git1 (GIT ArfGAP 1)
- Itga8 (integrin alpha 8)
- Lox (lysyl oxidase)
- Loxl1 (lysyl oxidase-like 1)
- Mmp14 (matrix metallopeptidase 14 (membrane-inserted))
- Msn (moesin)
- Nkx2-1 (NK2 homeobox 1)
- Npas3 (neuronal PAS domain protein 3)
- Rab38 (RAB38, member RAS oncogene family)
- Tcf21 (transcription factor 21)
- Tgfb2 (transforming growth factor, beta 2)
- Tgfb3 (transforming growth factor, beta 3)
